# Hemophagocytic Lymphohistiocytosis

Organism: Homo sapiens
Source: Harmonizome dataset DisGeNET Gene-Disease Associations
Set type: disease
Association: gene-disease associations curated from genetic association studies
Measurement: genetic association by data aggregation from genome-wide association and other genetic association studies

A lymphatic system disease that is characterized by an expansion of the monocyte-macrophage population and intense hemophagocytosis. It can occur de novo, but more often occurs in the setting of another disorder, usually an infection or a malignancy. A clinical picture of fever, hepatosplenomegaly, lymphadenopathy and peripheral pancytopenia. The morphologic hallmark of this syndrome is the phagocytosis of hematopoietic elements by morphologically normal macrophages. (Human Disease Ontology, DOID_0050120)

Genes (16):
- STX11 (syntaxin 11)
- HAVCR2 (hepatitis A virus cellular receptor 2)
- FHL2 (four and a half LIM domains 2)
- FHL1 (four and a half LIM domains 1)
- EMD (emerin)
- MTOR (mechanistic target of rapamycin kinase)
- UNC13D (unc-13 homolog D)
- PRF1 (perforin 1)
- LMNA (lamin A/C)
- PDLIM5 (PDZ and LIM domain 5)
- ABL1 (ABL proto-oncogene 1, non-receptor tyrosine kinase)
- IL2 (interleukin 2)
- LIFR (LIF receptor subunit alpha)
- STXBP2 (syntaxin binding protein 2)
- GNLY (granulysin)
- BCR (BCR activator of RhoGEF and GTPase)

Link: https://www.disgenet.org/browser/0/1/0/C1837174
